Set: PMC2438367-1471-2407-8-168.nxml--HIF1A Regulated Invasion HIF1A
Species: Homo sapiens
Database: Enrichr library Rummagene transcription factors
Study: PMC2438367
Set type: gene sets mined from supplementary tables of open-access papers
Resource: https://rummagene.com/

Genes (11):
- COL5A1 (collagen type V alpha 1 chain)
- ITGB2 (integrin subunit beta 2)
- MMP2 (matrix metallopeptidase 2)
- CCN2 (cellular communication network factor 2)
- CXCL12 (C-X-C motif chemokine ligand 12)
- HIF1A (hypoxia inducible factor 1 subunit alpha)
- MMP13 (matrix metallopeptidase 13)
- PLAUR (plasminogen activator, urokinase receptor)
- P4HA1 (prolyl 4-hydroxylase subunit alpha 1)
- MET (MET proto-oncogene, receptor tyrosine kinase)
- MMP14 (matrix metallopeptidase 14)
